CLCN5
Homo sapiens, miEAA, miRTarBase mature

microRNAs (20):
- hsa-miR-1207-5p
- hsa-miR-1247-3p
- hsa-miR-1827
- hsa-miR-1909-3p
- hsa-miR-21-5p
- hsa-miR-219b-3p
- hsa-miR-302f
- hsa-miR-3612
- hsa-miR-4535
- hsa-miR-4649-3p
- hsa-miR-4722-5p
- hsa-miR-4763-3p
- hsa-miR-4776-5p
- hsa-miR-650
- hsa-miR-6722-3p
- hsa-miR-6783-5p
- hsa-miR-6808-5p
- hsa-miR-6893-5p
- hsa-miR-711
- hsa-miR-940
